Organism: Homo sapiens
Source: Enrichr library ChEA 2022
Set type: target genes near binding peaks of a transcription factor in ChIP experiments
Resource: https://maayanlab.cloud/chea3/

Genes (822):
A4GALT, AADACL4, ABCA3, ABCC1, ABCC11, ABCD4, ABHD6, ABRA, ACHE, ACOT2, ADAM10, ADCY5, ADORA1, ADRA2A, ADRA2C, AFF3, AGPS, AHCYL1, AHR, AKAP1, AKNA, ALCAM, ALDH2, ALG10, ALG10B,
ALPI, ALPP, ALX4, AMBP, ANAPC4, ANKFN1, ANKRD20A1, ANKRD29, ANKRD7, ANO1, ANPEP, ANXA10, ANXA3, ARHGAP10, ARHGAP12, ARHGAP26, ARHGEF10L, ARHGEF16, ARHGEF3, ARID1B, ARL3, ASB13, ASB4, ASCL1, ASRGL1,
ATOH7, ATP11A, ATP13A3, ATP6V0A4, ATP8B1, ATXN7L1, AVPR1A, AXIN1, AZIN1, B3GALNT1, B3GALT5, B4GALT1, B4GALT5, BAMBI, BCAT2, BCKDHB, BCL10, BCL3, BCL9, BCOR, BCR, BDH1, BFAR, BFSP2, BHLHE41,
C1D, C1QTNF6, C2CD4A, CA10, CA12, CA4, CA5A, CABP7, CACNA1C, CADM1, CADPS, CALM1, CALN1, CAMK1G, CAMTA1, CAPN12, CARD10, CARTPT, CASZ1, CBLN1, CCDC85A, CCDC85C, CCDC88C, CCHCR1, CCR6,
CCR7, CD180, CD1D, CD22, CD247, CD28, CD36, CD44, CD58, CD83, CDC25A, CDCA4, CDK1, CDK5RAP2, CDY2A, CDYL2, CEACAM16, CEBPB, CELSR1, CELSR2, CHD9, CHGA, CHGB, CHMP6, CHRNA2,
CHRNA9, CIB2, CIITA, CILP, CISH, CITED4, CLCN3, CLIC6, CLIP1, CLNK, CMTM6, CMTM7, CNOT3, CNPY1, COBL, COG2, COG7, COL14A1, COL18A1, COL1A2, COL22A1, COL23A1, COL28A1, CORO2A, CPEB3,
CPEB4, CPM, CPN2, CREB5, CRIM1, CRIP3, CRISPLD2, CRYGC, CSF2RA, CSF3, CSF3R, CTAG2, CTBP1, CTNNB1, CTR9, CTTN, CUEDC1, CUX1, CWH43, CXXC5, CYLD, CYP1B1, DAAM1, DAB2, DACT2,
DAD1, DBR1, DDI1, DEFB1, DEFB104B, DEFB115, DEGS2, DHRS3, DLC1, DLG1, DLG5, DMBX1, DNAH8, DNAJB6, DNAJC8, DNMT3B, DOCK1, DOCK9, DOK7, DPM2, DPP9, DRC8, DRD4, DRD5, DUSP10,
DUSP14, DUSP16, DUSP22, DUSP6, DYNC2H1, DYNLT3, DYRK1A, E2F6, EBAG9, ECHDC3, EDEM3, EEPD1, EGFR, EGR3, EHF, EIF4A2, EIF4B, ELF3, ELFN1, EMILIN2, ENPP6, EPAS1, EPB41, EPHA6, EPHB3,
EPS15L1, ERN1, ERRFI1, ETAA1, EVL, EXOC2, EXT1, EXTL3, EYA2, FABP3, FABP6, FADD, FAM133A, FAM135B, FAM3D, FAM47B, FAM47C, FAM90A7, FAM9B, FAM9C, FANCB, FAT1, FBF1, FBLN1, FBXL7,
FBXO25, FBXW11, FCGBP, FEM1A, FGD2, FGF12, FGF14, FGF3, FGFR2, FHIT, FHL2, FKBP4, FLT1, FMN1, FOS, FOXD1, FOXK1, FOXL1, FRAS1, FRS2, FRY, FUT6, GABRR2, GADD45A, GADD45GIP1,
GAL3ST1, GALC, GALNT4, GALNT5, GALNT7, GATA4, GBE1, GCNT1, GCOM1, GDF15, GFRA2, GJA10, GJA4, GLRA2, GLRB, GLTP, GLUD2, GMPR, GNB5, GNG4, GPAM, GPD1L, GPR151, GPR37, GPR37L1,
GPX4, GRAMD1C, GREB1, GREB1L, GRHL2, GSDMC, GTF2E2, GTF2IRD2, GTF2IRD2B, GZF1, HAAO, HAO1, HDAC11, HDHD3, HELZ, HERC1, HFM1, HIF1A, HK1, HMCN1, HNMT, HOMER2, HOMER3, HS6ST1, HSD11B2,
HSD17B2, HSPB1, HSPB8, IER3, IER5L, IFFO2, IFRD2, IGF1, IGF2BP1, IGF2BP3, IGFBP4, IGSF3, IHH, IL12A, IL17B, IL17REL, IL1R1, IL20, INCENP, INO80D, INPP4B, INTS7, IPO5, IPPK, IQSEC1,
IRF2BP2, IRS1, IRS4, IRX1, ISL1, ITGA6, ITGBL1, ITSN2, JAG1, JAKMIP3, JARID2, JPH1, JPH4, KCNE4, KCNH3, KCNJ2, KCNK1, KCNK15, KCNK6, KCNMA1, KCNN2, KCNU1, KCTD15, KCTD6, KDM4B,
KEAP1, KIAA0040, KIAA0232, KIAA0319L, KIF13B, KIF2A, KIF2B, KIRREL3, KLF13, KLF4, KLF6, KLF9, KLHL31, KLHL8, KLK12, KPNA7, KRT19, KRT37, KSR1, LAMA4, LAMC1, LAMP2, LAPTM4B, LCOR, LCORL,
LFNG, LGALS2, LGALS4, LIF, LMAN1L, LPGAT1, LRIG1, LRRC17, LRRTM3, LSM3, LYZL1, MACROD2, MAFB, MAFF, MAGI1, MAML3, MAN1A1, MAP1LC3C, MAP3K1, MAP3K14, MAP4, MAP4K4, MAPK13, MAPKAPK2, MARK1,
MAST2, MATN1, MBOAT1, MBP, MCFD2, MCHR1, MCTP2, MDM2, ME3, MECOM, MED13L, MED18, MEIS1, MESP1, MESP2, METTL6, MFAP3, MFAP3L, MFNG, MGAT1, MGAT3, MICAL3, MICALL1, MITF, MKI67,
MLLT10, MLPH, MOB2, MPPED1, MPPED2, MREG, MRPL14, MRPL33, MRPS10, MRPS18A, MSI2, MSX2, MTDH, MTMR12, MTMR7, MTNR1B, MTUS1, MTUS2, MYB, MYL6, MYO1H, MYOZ2, NAA11, NAIF1, NAT9,
NBPF9, NCAM1, NCKAP5, NDRG1, NDUFA11, NDUFS7, NEIL2, NEK2, NEK6, NFIA, NFIC, NFX1, NHERF1, NKX2-2, NLGN4X, NNMT, NOSIP, NOTCH2, NPAS1, NPSR1, NR0B2, NR3C2, NRIP1, NRP1, NSUN3,
NUAK1, NUDT19, NUFIP1, NXNL2, ODF1, OGDHL, OLFML2B, OLFML3, OPHN1, OPTC, OR1M1, OSBPL3, OSTF1, OXT, PACS1, PALLD, PAPOLA, PARD6B, PARP11, PCDH11X, PCDH7, PDCL3, PDE3A, PDGFC, PDHX,
PDLIM3, PDZD8, PDZK1, PDZRN3, PELI1, PEMT, PFKFB3, PFKL, PGBD2, PGBD5, PGR, PHF21B, PIK3C2B, PIK3R1, PIP5K1C, PIWIL1, PKD2L2, PKDCC, PLA2G2C, PLAC8L1, PLCG2, PLEKHG4B, PLEKHH1, PLGLB2, PLIN2,
PLXDC2, PLXND1, PMAIP1, POFUT3, POLR1A, POLR2A, PORCN, PPARGC1B, PPHLN1, PPM1B, PPP1R14A, PPP2R2C, PPP4C, PPP4R2, PRCC, PRDM16, PRICKLE1, PRKAB1, PRKCE, PRL, PRLH, PRLHR, PRMT8, PRR15, PRR5L,
PRSS33, PSG9, PSPC1, PTP4A1, PXDN, RAB11FIP3, RAB4A, RANGRF, RAPGEFL1, RAPH1, RARA, RASA2, RASEF, RASGRF1, RASGRP1, RBBP7, RBBP8, RBM47, RD3, REG3G, REPS2, REV1, RFC3, RGS10, RHOD,
RHOF, RHOU, RHPN2, RIMBP2, RNF149, RNF19A, RNLS, ROBO2, RPH3AL, RPL13, RPLP1, RPS6KA2, RREB1, RTN4RL1, RYBP, S100G, S100PBP, SACK1C, SAFB2, SALL1, SAMD12, SASH3, SCARB1, SCG2, SCGB1A1,
SCN7A, SCNN1A, SCRT2, SCTR, SDCCAG8, SDK2, SEC14L1, SEC61A2, SEMA3A, SEMA6A, SENP5, SERBP1, SERPINA1, SESN3, SESTD1, SETBP1, SETD7, SH3PXD2B, SHANK2, SHC2, SIAH1, SIAH2, SIRAL1, SKAP1, SKIL,
SLC1A5, SLC22A4, SLC22A5, SLC25A1, SLC25A24, SLC25A45, SLC29A3, SLC2A10, SLC30A1, SLC34A2, SLC38A2, SLC39A11, SLC45A1, SLC46A2, SLC47A1, SLC6A2, SLC6A6, SLC6A9, SLC7A2, SLC7A5, SLCO2A1, SLCO5A1, SMAD3, SMAD7, SMAD9,
SMPD3, SMU1, SMYD2, SMYD3, SNRK, SNX16, SOCS1, SORCS1, SOX11, SOX17, SP1, SPATA18, SPATS2L, SPDEF, SPINK4, SPRED2, SPRY4, SRD5A3, SRGAP3, SSR3, SSX2IP, ST6GAL2, STARD10, STK11, STK39,
STX18, STX6, STXBP2, STXBP5, STXBP6, SUB1, SUMO4, SUOX, SYCE2, SYTL3, TAB1, TAB2, TACC1, TAT, TBC1D10A, TBC1D14, TBL1XR1, TBX15, TCF15, TCP11, TDRD9, TEKT5, TET2, TEX13A, TEX14,
TFAP2A, TFCP2L1, TFDP2, TFF1, TGFA, TGFBR3, TGIF2, TGM2, TGM3, TH, THBS1, THNSL2, THY1, TIPARP, TLE3, TMEM108, TMEM120B, TMEM177, TMEM18, TMEM229B, TMEM37, TMTC4, TNFSF15, TNIP1, TNIP2,
TNKS, TNS3, TNS4, TOB1, TOM1, TPCN1, TPD52L3, TPRG1, TPTE, TRIM6, TRMU, TRPC6, TRPS1, TSKU, TSPAN5, TSPYL5, TTC39A, TTC39C, TUBGCP3, TYW1, UACA, UBE2E2, UBIAD1, UBR4, UBXN10,
UCHL5, UGCG, UGDH, UGT2B4, UNCX, UNK, UPK1B, UPP2, USP10, USP18, USP6NL, VAMP3, VMAC, VPS37A, VWA5B1, WDR59, WDR72, WSB1, WWC1, WWC3, WWOX, XBP1, XRCC2, XRCC3, ZAP70,
ZBED1, ZBTB40, ZFAT, ZFHX3, ZFP36L1, ZFYVE28, ZKSCAN1, ZMIZ1, ZMYND8, ZNF236, ZNF282, ZNF3, ZNF493, ZNF519, ZNF608, ZNF644, ZNF678, ZNF707, ZNF750, ZNF860, ZRANB2, ZSWIM6

Set: ERA 27197147 Chip-Seq ENDOMETRIOID-ADENOCARCINOMA Human
Study: PMID:27197147
